Transcription factor: EHF (ETS homologous factor)
Species: Homo sapiens
Database: ChEA3 tissue library, osteoblast
Content: genes co-expressed with the factor in samples of this tissue

Co-expressed genes (300):
IL1B, ATP6V0A4, CXADR, RXFP3, KCTD4, IMMP1LP2, EPHX4, RARRES2P1, NPFFR2, RP1-253B10.1, PXDNL, ATP6V0D1, TM4SF19, IDO1, POU2F2, ST8SIA6, CDKL2, SIRPG, IL1A, HCN4, CXCL9, QPCTL, SNCA, SOX17, ALAS1,
NRROS, VIPR1, RFLNA, TMEM51, MICB, AK4P1, NRG2, CCRL2, NEDD4L, WIPI2, ASPNAT, SLC6A12, FGF12, ODAPH, CERS1, UBB, ARHGAP18, PIK3CD, CPVL, ACSF2, PNLIPRP3, SP110, ACOD1, SCARB1, IL36RN,
SDC1, NSDHL, MTMR8, CCDC92B, HADHA, CDIP1, GUCA1C, CFL1P7, CTD-2309H9.4, GSTA11P, QTRT1P1, RP11-790I12.4, TRBV24OR9-2, IL36B, CUBNP2, SPRR2A, ALG1L14P, APOOP4, ARF4P4, B4GALNT2P1, BNIP3P23, CCNHP1, CFTRP1, CTD-2049O17.1, MRPS35P2,
MTCYBP11, OR2L6P, OR2V1, OR5H7P, RBM48P1, RP11-210L7.1, RP11-265D20.1, RP11-342A23.1, RP11-585K6.2, RP11-856M7.7, AC063979.1, ASH2LP1, NDUFS5P2, OR13C5, RP11-325O24.1, RP11-440D17.2, TFEC, DCDC2C, AC018512.1, OOSP1, RAP1GAP, C3orf85, GNPDA1, CLEC19A, CASR,
MORC1, FDFT1, MEMO1P4, SP140, RP13-977E11.1, AC009237.8, TRBV30, RP11-736N17.11, OOSP2, SLAMF7, CYLC1, MTATP6P31, OR4C15, RP11-131O15.2, SPANXN3, CNOT4P1, RP11-419M24.4, RIGI, FBXL16, PGAM1P1, HTR2C, TNIP1, XXBAC-BPG181B23.6, IRAK2, OR9I2P,
RPS17P11, KCNA3, AC009518.3, DIRC1, RP11-383B24.3, DEFA9P, ARSL, AC009237.17, AC009238.7, BABAM2, DEFA8P, RP11-84O12.3, IL36A, GOT2, H3C4, CYP11B2, OAS2, SYT3, VDAC1P10, SNX11, OR7E11P, GFM2, HSPD1P14, TMEM215, TMEM171,
NHLRC4, ANKRD34B, SLC28A3, TEX10, MTND4P5, CLRN3, RP11-407A16.1, GLA, RSAD2, LONRF3, TUBB4A, RP11-299H22.3, MTHFD2P3, RP11-747H12.1, HSF2BP, TDRKH, PTPRR, PI4K2A, SUPT20HL2, CEACAMP7, PKM, TRIM51HP, RP11-261B23.1, SPATS2, SLC45A2,
NIPSNAP1, RPL17P12, FOXA3, LPAR3, PCLO, MICU1, PRKCZ, CEACAMP10, TBL3, SOD1P3, F11R, APBB1, SERPINA9, CCL8, KIF1A, CH507-42P11.2, TTPA, MTCO3P24, RP11-93L14.1, TRIM21, MRPL49, EEF1A1, EIF4A1P10, AKR1C5P, ARF3,
DEFA11P, RPS4XP2, ELAC2, MCTP1, SERPINB2, GFRA3, CAMK2B, PDLIM4, SMCO3, HID1, ATP6V1B2, CLPSL2, SLCO2B1, NEK2P2, MAPK8IP2, IGKV1OR2-108, RP13-395E19.2, CCNO, IP6K1, ADAMDEC1, KYAT1, PIM2, BATF, PMPCA, CTD-2320J21.1,
DNER, SLC25A1, FMNL1, HACL1, DENND1C, GAPDH, RPS3AP5, MX1, C14orf119, AHCY, IL1RAPL1, DDX28, PDE2A, JUP, AC010731.4, NLRP3, RP11-241F15.9, RP11-521D12.4, VPS33A, GFPT2, THEM7P, AC243790.1, ACTR1A, HTR1D, RP11-5P18.10,
UQCC1, RP11-529A4.4, KCNJ5-AS1, GSS, HADHB, GSTO1, PLEK2, EFNA1, UGT3A2, OR4A16, SOD1P2, PPIF, CXCR4, UNC45A, IMPDH1P11, ADAM21P1, FRG2MP, PSMD2, ATG7, TSPAN6, GLOD4, PPT1, CDHR1, PLS1, NOD2,
EIF4A1P2, CMTR1, MTCH1, NKX2-6, BEX1, DRG2, HAO1, IFIT1, RGS3, EIF3D, ENTHD1, RP11-151H2.1, IL20, NAP1L2, ACO2, KATNB1, UCP1, GABRD, HERC6, FAM163A, SDHC, BCAP31, ARAP2, EIF4A1, AP1S1
